Organism: Mus musculus
Source: CellMarker 2.0
Tissue: Retina
Condition: normal

Marker genes (1):
- Sox10 (SRY (sex determining region Y)-box 10): experiment (PMID 34783308)

Cell type: Stroma 1 cell, Retina
Papers: A transcriptome atlas of the mouse iris at single-cell resolution defines cell types and the genomic response to pupil dilation. eLife 2021 (PMID 34783308)
